Organism: Mus musculus
Source: TransmiR v3, literature

Activated microRNAs (1):
- mmu-mir-181: thymocytes, ChIP, Luciferase reporter assay; PMID 30287480

Repressed microRNAs (2):
- mmu-mir-3065: bone marrow stromal cells, ChIP; PMID 31281513
- mmu-mir-338: bone marrow stromal cells, ChIP; PMID 31281513

Transcription factor: Sox4 (SRY (sex determining region Y)-box 4)
